GO term: phenylserine aldolase activity
Species: Macaca mulatta
Database: Gene Ontology annotations
Description: Catalysis of the reaction: L-threo-3-phenylserine = benzaldehyde + glycine.
Identifier: GO:0050179
Parent terms: is a aldehyde-lyase activity
Aspect: molecular function
Evidence codes: IEA electronic annotation

Genes annotated directly (1):
- SHMT1 (serine hydroxymethyltransferase 1): enables, IEA
